target-directed miRNA degradation
Caenorhabditis elegans, Gene Ontology annotations

The process in which a miRNA is targeted for degradation by a non-coding RNA or mRNA. The binding of an RNA to a target miRNA within a RISC complex results in either ubiquitin-mediated degradation of AGO protein or the displacement of the 3' end of the miRNA, exposing it to nucleases.

Identifier: GO:0140958
Synonyms: target-directed microRNA degradation; TDMD
Parent terms: is a miRNA catabolic process; is a post-transcriptional gene silencing; is a negative regulation of miRNA-mediated gene silencing
Aspect: biological process
Evidence codes: IBA biological aspect of ancestor

Genes annotated directly (1):
- elb-1 (Ubiquitin-like domain-containing protein): involved in, IBA
